HULC complex
Schizosaccharomyces pombe, Gene Ontology annotations

A ubiquitin ligase complex that contains two RING finger proteins, which have ubiquitin ligase activity, in addition to a protein with ubiquitin-conjugating enzyme activity; catalyzes the ubiquitination of histone H2B at lysine 119 (or the equivalent residue). In Schizosaccharomyces the subunits are Rhp6, Shf1, Brl2/Rfp1 and Brl1/Rfp2.

Identifier: GO:0033503
Parent terms: is a ubiquitin ligase complex; is a ubiquitin conjugating enzyme complex; part of chromatin
Aspect: cellular component
Evidence codes: IBA biological aspect of ancestor; IDA direct assay; IPI physical interaction

Genes annotated directly (4):
- rhp6 (ubiquitin-conjugating enzyme E2 2): part of, IDA PMID:17363370; IPI PMID:17363370; IBA
- brl2 (histone H2B-K119 ubiquitin ligase complex (HULC) subunit, ubiquitin-protein ligase E3 Brl2): part of, IDA PMID:17363370; IPI PMID:17363370; IDA PMID:17374714; IBA
- brl1 (histone H2B-K119 ubiquitin ligase complex (HULC) subunit, ubiquitin-protein ligase E3 Brl1): part of, IDA PMID:17363370; IPI PMID:17363370; IDA PMID:17374714; IBA
- shf1 (histone H2B-K119 ubiquitin ligase complex (HULC) subunit Shf1): part of, IDA PMID:17363370; IPI PMID:17363370
